TMED2 (Homo sapiens): relations recorded in MSigDB transcription factor motif sets

TMED2 has its expression controlled by LEF1; MYB; PAX4; SP1.